Organism: Homo sapiens
Source: Enrichr library Rummagene signatures
Set type: gene sets mined from supplementary tables of open-access papers
Resource: https://rummagene.com/

Labelled down (56):
- TCF19 (transcription factor 19)
- ETS1 (ETS proto-oncogene 1, transcription factor)
- ZNF827 (zinc finger protein 827)
- SIRT2 (sirtuin 2)
- LARP6 (La ribonucleoprotein 6, translational regulator)
- SPHK1 (sphingosine kinase 1)
- SGK1 (serum/glucocorticoid regulated kinase 1)
- MEIS3 (Meis homeobox 3)
- FBN1 (fibrillin 1)
- MAPK11 (mitogen-activated protein kinase 11)
- TEAD2 (TEA domain transcription factor 2)
- FAM171B (family with sequence similarity 171 member B)
- MEIS3P1 (Meis homeobox 3 pseudogene 1)
- TCF7L1 (transcription factor 7 like 1)
- POU2F2 (POU class 2 homeobox 2)
- HIVEP3 (HIVEP zinc finger 3)
- TADA3 (transcriptional adaptor 3)
- ZNF618 (zinc finger protein 618)
- ZNF703 (zinc finger protein 703)
- NKX3-1 (NK3 homeobox 1)
- ZFP36L2 (ZFP36 like 2 zinc finger CCCH-type)
- NR2F2 (nuclear receptor subfamily 2 group F member 2)
- MID2 (midline 2)
- CREB3 (cAMP responsive element binding protein 3)
- MLLT11 (MLLT11 transcription factor 7 cofactor)
- TNF (tumor necrosis factor)
- TGFB1I1 (transforming growth factor beta 1 induced transcript 1)
- CHD3 (chromodomain helicase DNA binding protein 3)
- GLI1 (GLI family zinc finger 1)
- ARID5B (AT-rich interaction domain 5B)
- LEF1 (lymphoid enhancer binding factor 1)
- GLI3 (GLI family zinc finger 3)
- ZHX1 (zinc fingers and homeoboxes 1)
- MEIS2 (Meis homeobox 2)
- KLF6 (KLF transcription factor 6)
- KLF10 (KLF transcription factor 10)
- L3MBTL3 (L3MBTL histone methyl-lysine binding protein 3)
- NRG1 (neuregulin 1)
- NOD1 (nucleotide binding oligomerization domain containing 1)
- TOX (thymocyte selection associated high mobility group box)
- MAF (MAF bZIP transcription factor)
- PIAS3 (protein inhibitor of activated STAT 3)
- ZNF711 (ZFX family zinc finger ZNF711)
- MXD3 (MAX dimerization protein 3)
- TGFB1 (transforming growth factor beta 1)
- LZTS1 (leucine zipper tumor suppressor 1)
- CENPT (centromere protein T)
- NFATC1 (nuclear factor of activated T cells 1)
- TRIM3 (tripartite motif containing 3)
- PLAGL1 (PLAG1 like zinc finger 1)
- MEIS3P2 (Meis homeobox 3 pseudogene 2)
- SMARCA1 (SNF2 related chromatin remodeling ATPase 1)
- TLR3 (toll like receptor 3)
- TRPS1 (transcriptional repressor GATA binding 1)
- TSHZ2 (teashirt zinc finger homeobox 2)
- DZIP1 (DAZ interacting zinc finger protein 1)

Gene set: PMC6719800-NIHMS1538149-supplement-2.xlsx-H 2-PCPA DOWN TFs-GeneName
Study: PMC6719800
